Organism: Homo sapiens
Source: Enrichr library Rummagene signatures
Set type: gene sets mined from supplementary tables of open-access papers
Resource: https://rummagene.com/

Labelled up (917):
SAMD8, MMD, CXCL3, ADAM9, MYO7A, ZNF579, DTNA, MYL9, CYP19A1, SNAP29, IDH2, CCDC107, RNF223, RNF141, ATXN2L, SAA1, NECTIN2, SYNPO, POLD4, DRD3, CGGBP1, H4C16, NPB, MAP3K1, CLDN12,
NIPAL3, KLC1, PLPP6, TAGLN, RHPN2P1, DAPK3, TMEM14EP, SLC20A2, WNT11, EXOC7, RETREG1, DNAJB2, F2RL1, MT2A, NNMT, SULT1C4, INSR, PSTPIP2, PHLDA1, GAD1, HEATR5A, TEAD1, SPATA33, SLC35A4, OGDH,
RAB21, SELENOM, CAVIN2, EIF4A2, RASEF, SLC44A2, ETS2, STAT2, PMVK, TPM1, HRCT1, SERPINE2, SLC66A1, ACTN4, FAM177A1, KDM2A, RNF187, AHNAK, EOLA2, CHCHD1, CTSB, YPEL5, BIK, SYTL2, CXCL5,
MAGEA1, FAM174C, PARP9, MINDY2, MAP4, CNOT2, PARP8, MYH9, BMF, SOD2, NCSTN, DIP2A, TNFRSF10C, CXCL10, HIVEP2, TOMM7, H4C15, EMC3, SUCO, CABLES1, SCN9A, MTMR1, CPT1A, RRAS, PRSS3,
UACA, S100A11, CBX6, PDZD11, CALR3, SMIM10L1, MTMR3, RTL8A, MAFB, TMEM14DP, CGA, SERTAD1, GLRB, LIMA1, ARHGAP42, PAWR, ZBTB20, RHOD, PALS1, ZNF267, RAPGEF2, TNFRSF13B, CSNK1E, HDAC9, BCO2,
MS4A18, NRDE2, H4C4, ERAP1, IDS, VPS13D, FOXH1, FNDC4, GPX2, USB1, CALM3, DCTN2, DSP, POLR1D, SLC4A4, CREB5, MXRA8, IDNK, MAGED2, RPL14, TIGD2, EFEMP1, MRPS18C, CTSE, CRIM1,
BCL10, PPP1R12B, TOM1L2, CIDEC, OLFML3, KIF5C, TAOK1, TNFRSF10B, PARP4, SPATA20, LEAP2, ATP5PF, VAMP8, PICALM, ARL14, OCLN, JUNB, AJUBA, PTPN21, CADM1, RGCC, H4C11, CNN2, TFPI2, ARHGEF5,
ANXA2P2, TUBA4A, ZNF562, MPPE1, SEL1L3, PKN2, CYP1A1, LMNA, MSRB3, PRSS2, PRSS3P2, PIEZO1, RAB31, CFAP68, PPARG, GGPS1, CNKSR3, NRL, TMEM14B, NUP98, NDUFC2-KCTD14, NFYC, OPTN, SOCS4, GDA,
FSTL3, TGFBR2, UBE2L3, GNA12, TNFRSF10D, RHPN2, PLK2, CSRP1, GADD45B, H4C12, TRAPPC14, PLEKHM2, GADD45G, UBQLN4, ESRRA, YIPF5, ATP6V0E1, OR11H6, UFD1, ALDH8A1, ARHGAP29, COL18A1, FBLIM1, PARD6B, YBEY,
NDRG1, TMEM87B, ACYP1, PLXND1, CCDC148, SPATS2L, SF3B2, LTB, CYP1B1, LMCD1, CHD9, KCNK15, FYB1, FRMD8P1, CNP, MBNL2, SLC7A7, NUTF2, CCNI, SYBU, NPHS2, CASP4, ZFP36L1, TRMO, TRNP1,
RHD, BLVRB, UBE2L5, MMP14, ZNF367, OSGIN1, SLC35D2, IFNAR2, NINJ1, RECQL, MARCHF2, FUNDC2, CASP5, CTSH, SNAPC3, KLF11, RTL8C, AKR1B15, STX11, CACNG4, ELOVL7, UBAP2L, MICAL2, CLDN1, NUDT4,
MORC4, CCNK, TSACC, DNAH14, QTRT2, MCU, FAM114A1, SPP1, WWTR1, KRT23, AQP3, KLF6, IFI27L1, TM4SF5, SETD7, VPS4B, KCNJ8, NTRK2, IL23A, JAG1, RRAGD, RO60, TXNRD2, GINS3, NRP2,
SORBS1, ZSWIM8, NES, TAC3, CHST15, DYNLL2, DIPK2A, RBM15, TRAF3, SLC7A6, CCNJL, MAGEA12, LYPD6B, KLHL27, IRF1, IL9, GDF15, GLIS3, LOXL4, DOCK8, CRYBG2, MT1X, UBTD1, FAM131B, DCTN4,
CTTN, SEC23B, MGAM, ZDHHC7, CCRL2, PDGFRB, OR1I1, RTL8B, PDE4DIP, NCS1, MTMR11, SQSTM1, SNX24, GNAI2, PALLD, RBPMS, NDUFC2, QKI, MED31, PDGFA, RRAGC, IFI27L2, PI4KB, MRPL14, MAGEA9B,
MTMR10, RND3, DUSP22, LDHB, PCDH9, BRPF3, ANKRD29, SLC49A4, SH3TC2, ISG15, TMPRSS7, STOML1, STAP2, FILIP1L, PPP2R5E, HSF2, SLC2A6, BTBD10, MYL6, ANXA7, TGIF1, GPATCH3, H4C5, CCDC88B, AKR1B10,
FAM47E, ZNF266, BRK1, CXCL2, AP1G1, PTPN1, FHDC1, RAB10, RGS6, GLIPR1, NR0B2, TSPAN10, FGD3, FLRT3, IFI27, LYPD1, CDR2L, GLIS1, SMAD7, RGS3, DUSP10, ZNF836, OR2T1, STAT4, CLPB,
CCDC120, VAMP5, FMO1, CBR4, PIK3AP1, ZC3H12A, SAA2, SNORC, NPNT, RGL1, TBC1D10A, PRSS1, ARHGEF18, DUSP1, PARVA, TNS3, DUSP3, SMOX, IFITM2, MIGA1, LAMC2, GLIPR2, PRKAG2, CUEDC1, KXD1,
HDDC2, MAGEA8, S100A4, IRAK2, RAB17, EPB41L5, HDAC7, BMP2, ARMCX3, CCL26, TPTEP2-CSNK1E, RAB3D, GALNT10, COL12A1, CLDN4, RHCE, TBX3, CTNND2, TIMM17B, TRMT11, B4GALT5, PGAM5, ANXA5, LRRC15, SRSF7,
H4C1, UBD, VPS26B, ARL2BP, JMJD4, CLIP2, RARB, RASD1, RICTOR, FZD5, BARX2, KLF5, ADRA2C, RELB, PSMC4, KRR1, MAGEA11, OSBPL10, GMNC, ZEB2, LRRC42, DYNC1I2, AGR3, TEAD4, FBN1,
ETAA1, SOX6, TAPBP, ADM, DLG3, RNASEH2C, TNFAIP3, PPP1CA, NME1, C1S, CAPN2, MAP3K8, ACOX3, WDR26, CHTF8, SYTL5, IBTK, ENDOV, DAPK2, DDA1, PCSK5, RPS19, GSTZ1, P2RX4, OLFML2A,
UQCC5, POLR2I, ANAPC16, CD59, ARFGEF1, EGLN1, HS2ST1, IER3, ISG20, CAP2, CXCL16, MIB2, IL13RA1, KIF3B, TMPPE, LAMB2, PTBP3, CDKN2B, JUP, NCK2, TTC39C, TNS1, USP40, MYOF, CAVIN1,
CYB5R1, ACTA1, RMC1, UGT1A1, MYADM, COMMD6, ACE2, MEAF6, FXR2, GET4, GNAO1, AKAP17BP, DHRS7B, CTSO, RPL37, SUSD4, UQCRQ, CDC42BPA, ERBB2, SRGAP1, PALMD, SIKE1, CXCL6, H4C6, RP2,
CCM2, GADD45A, AMMECR1, WSB2, GCLM, COPA, LTBP1, TAFA5, FLNC, PERP, MRPS33, ANXA1, MICALL1, APAF1, SPSB1, GPNMB, HAUS3, CCN2, RHOB, BCL3, NAGK, HSPB8, SULT1C3, NFE2L1, GNG5B,
TMSB4X, RUSC2, HIF1A, ALKBH6, TMEM140, NDUFC1, CEBPD, JAK1, TUBA1A, EDN1, MAGEA4, KRT8, S100A3, PHTF2, SRP19, ANKRD33B, EID3, DNAJC25-GNG10, NRG1, MCUR1, CXCL1, ANXA2, PTPRH, FRMD8, MAGEA3,
TMEM14C, DXO, RBM10, FABP3, SH3BGR, EPPK1, JADE1, H4C2, LEPROTL1, SCAND1, STK40, MAPK1IP1L, ZNF561, MYO1E, RHOF, LARP6, RELL1, RBFA, ZDHHC14, TNFRSF10A, PCDH7, HIC2, PDGFC, SOD3, P3H2,
CLDN16, H6PD, SCRN1, MAGEA10, TMEM114, S100A2, SLC12A4, TRIM31, MAP3K14, AKAP17A, CPTP, MSANTD3, WBP1L, BIRC3, SDC4, SIRAL2, ILK, CCR1, ATF5, NDUFAF8, IGFBP2, SHC2, SMIM13, MT4, DHRS3,
SGMS1, SPTSSB, INHBE, MARK2, SLC35D1, FAM229A, WWC1, KLHL24, KIF13B, CDKN2A, NAA38, FLNB, SOCS2, ATP8B1, DYRK2, SEMA3B, BACH1, CEMIP2, SKAP2, NMB, PSENEN, DERPC, MAGEA2, TTYH3, CASZ1,
FAM47E-STBD1, TTC39A, H4C8, HEG1, CCNDBP1, PARP14, COL5A2, LIMS2, PGAP6, PPIC, TNIP1, PPDPF, PARP12, MAP1B, MBD6, EOLA1, HYI, RIC8B, MIF4GD, ANXA3, RNASET2, TBX22, DUSP4, IGFN1, ZNF407,
DIAPH2, ABTB2, TNFRSF9, AVL9, WAPL, POGLUT3, TMEM179B, MXD1, GLRX3, MED9, WBP2, PPL, DUSP16, LOXL2, SCNN1A, EXT1, RHBDF1, ELP6, ACOT13, LAMA3, THSD7A, IRGQ, IL18, FHL2, S100A6,
BRD10, CDH2, PVR, OTUB1, RAB3B, TRIM8, KRT15, DCAF4L2, BOK, MXD4, ATP2B1, TOMM40L, TMEM54, ZC3H12D, NUAK2, RGS2, FAM241B, SIRT4, RHOC, CCNE2, TESK1, GOLGA5, PCDH17, ARPC5, SERPINB6,
NR5A2, GRIA1, NAPG, MTCL1, MAGEA6, PLPP1, UBL3, GPRC5D, TENT5A, NEURL3, APH1B, PDE5A, NPC2, SMPD1, FBXO2, NDUFB9, FSTL1, NDFIP2, PRRC1, PHLDA2, NRAS, THBS1, CELSR3, ITGAV, TACC2,
CAPZA1, GLRX5, OSMR, ALPK3, VIRMA, NCF2, GPR107, GLMP, SERPINE1, JUN, SAMD4A, ELF3, VAT1, ZNF608, MOSPD1, SYVN1, MYO1C, LRRC8A, NECTIN3, ABCB1, SPNS1, CHML, CORO1A, DNAJC25, PTPRM,
CSF1, TJP1, GLDC, ST3GAL1, INO80C, PARM1, STX3, IL1RAP, NABP2, SLC16A14, PRSS23, TFF2, CLTB, LATS2, PLAC8, ASAP1, ZYG11B, SELENOS, CTSA, DUSP18, PTGES3L, AKAP12, TRIM24, S100A13, GCNT3,
H4C13, HBEGF, FOS, PIK3R2, ACOX1, PRXL2C, PRDM4, SLC30A1, SLC37A1, SMURF1, FBLN5, MED18, TP53INP1, RTF1, MAU2, COL5A1, VIL1, ZNF841, FAIM, ZNF655, IFITM3, DCAF4L1, GAL, CHMP4C, MVB12B,
WIPI2, RAPGEF5, VCL, F2RL2, CHD2, MATN3, PSME2, MAGEA9, CCDC80, FKRP, PAX3, ATP9B, STIMATE, TMEM185A, ENPP1, DKK3, FLNA, PTGER4, SLIT2, DAAM1, SHC1, ATF3, SLC2A8, BCAS2, ELF4,
NPR2, TGFBI, ERP27, TCIM, H4C3, CCN1, ATP1B1, AHR, TNFRSF19, NKIRAS2, COX5A, TIMP4, HSPA2, DCAF4, MAGEA2B, TPRA1, VEPH1, KLHL5, H1-6, IGFBP3, PRR5, H4C9, SELENOK, NEXN, SLPI,
KLF10, PEA15, SEMA7A, ZDHHC5, PROM1, H4C14, CAV2, STAT1, TPM2, SAMHD1, TFF1, PROSER2, SOCS3, CPA2, GNG5, TNFAIP2, FMOD

Gene list: PMC9755837-Table 1.xls-Diff Data Cvs WT UP-Annotation
Study: PMC9755837
